Organism: Homo sapiens
Source: Harmonizome dataset COSMIC Cell Line Gene Mutation Profiles
Set type: cell line
Association: gene-cell line associations by mutation of gene in cell line
Measurement: gene mutation by data aggregation

Genes (320):
A1CF, AAAS, AADAC, ABCD4, ABHD11, ACOXL, ACSBG2, ACTRT3, ADAM18, ADAM2, ADGB, ADGRA1, ADGRB1, AKNAD1, ALK, ALPK1, AMER3, AMOT, ANKAR, ANOS1, AP2M1, AP5Z1, APLP1, AQP7, ARHGAP31,
ARHGAP4, ARHGAP6, ARHGEF18, ARMC5, ARNT, ASIC3, ASPM, ATP5F1A, BAHCC1, BAIAP3, BICDL1, BRCA1, CBL, CCDC137, CCDC33, CCDC66, CCNJL, CCNYL3, CCT2, CD248, CDCP2, CDH12, CDH23, CDK10, CEP126,
CFAP44, CHD9, CHMP4A, CHRNG, CILK1, CNTN5, CNTNAP2, CNTNAP4, COASY, COG1, COL19A1, COL5A1, COL6A2, CR2, CRAMP1, CSF1R, CSMD1, CSPG4, CTC1, CYP26B1, CYP2C18, DDR2, DEDD2, DMBT1, DNAH10,
DNAH3, DNAH5, DNAH8, DPYSL4, DYNC1H1, EAF2, EBI3, EED, EFNA3, EHHADH, EIF4G3, EIPR1, ELAC2, ELAPOR2, EMX2, EPB41L1, EPB41L4A, EPB41L5, EPHA4, EPHA5, EPM2A, ERG, ERVFRD-1, FANCI, FAP,
FAT3, FN1, FREM3, FRMD4B, FRMD5, FSHR, FYCO1, GAA, GALK1, GAREM1, GEMIN4, GGA1, GNS, GPC1, GPN1, GPR155, GSPT1, HELZ2, HIC2, HMCN1, HPS4, HSF2BP, HTATSF1, HYKK, ICAM3,
ICE1, IDH2, IFT122, IGSF21, IL31RA, IL6ST, INHBA, INTU, IREB2, ITGAL, JAG2, JAK3, JMJD1C, KCNJ14, KCNQ2, KCNU1, KHDRBS3, KIAA1671, KRT10, KRT17P1, KRT3, KRTAP10-12, KRTAP5-1, LAMA1, LGALS3,
LINS1, LOXHD1, LRP12, LRP1B, LRRTM2, LTK, MAML1, MARS1, MATR3, MBTPS2, MDC1, MDN1, MIGA1, MKI67, MLC1, MMP3, MPL, MREG, MROH2A, MROH7, MRPL2, MTA1, MTHFR, MUC16, MUC19,
MUC4, MUC6, MUS81, MYLK3, MYO18B, MYO1B, MYT1, NAA15, NBEAL2, NBR1, NCOA4, NDUFAF2, NEURL4, NFE2L1, NFKB1, NRP2, OAZ1, OPHN1, OPN1LW, OPRL1, OR14K1, OR1L8, OR2A2, OR4C15, OR4D11,
OR4M2, OR4N2, OR51B2, OTOG, PAH, PALM2AKAP2, PCDH15, PCDHB10, PCDHGB2, PCLO, PDE6B, PEX6, PIGS, PLCG1, PLIN3, PODN, POGLUT1, POLL, POU4F1, PPP1R3A, PRB2, PRDM2, PRKCE, PRL, PRPF8,
PRR5L, PRSS36, PSMD5, PTCRA, PTK2B, PTPN11, PTPN23, PTPRB, PTPRD, RADIL, RASA1, RB1CC1, RBM28, RC3H2, RFX2, RFX6, RGS22, RIMBP2, RPS6KA6, RPTOR, RUBCN, RXFP1, SEC24D, SIGLEC10, SIGLEC12,
SLAMF7, SLC16A12, SLC19A3, SLC25A48, SLC4A5, SLC6A15, SLC6A16, SLITRK6, SOX5, SPARCL1, SPATA31D1, SPATA31D4, STAT5A, STK40, STOX1, STX16, STX18, SVIL, SYNE1, TAF1, TCEA1, TDRD10, TDRD9, TECPR2, TEX2,
TG, THBS1, THOC5, TIMM50, TLN2, TMEM237, TNC, TNRC18, TOGARAM2, TRAPPC8, TREML4, TRHR, TRIM15, TRIM68, TRPV4, TTC27, TTN, TUBGCP4, TUSC3, UBASH3A, UFL1, ULK1, UNC13D, USP24, USP28,
VCL, VEGFD, VIT, VSIG10L, WDR43, WEE2, WRN, XIRP1, XIRP2, ZMYM5, ZNF253, ZNF300, ZNF304, ZNF445, ZNF492, ZNF511, ZNF521, ZNF768, ZNF773, ZNF839

Set: GDM-1
disease: monoblast; myelomonoblastic leukemia (Cell Line Ontology, CLO_0003467)
